Organism: Homo sapiens
Source: Rat Genome Database disease ontology annotations
Evidence codes: EXP inferred from experiment; IAGP association of genotype and phenotype

Genes annotated directly (1):
- LRP5 (LDL receptor related protein 5): EXP from CTD; IAGP from ClinVar; IAGP from OMIM; 14 more

Disease: Worth syndrome
A hyperostosis that has material basis in a mutation in the LRP5 gene which results in increased bone density and bony structures located in palate.
Identifier: DOID:0080037
Synonyms: autosomal dominant endosteal hyperostosis; autosomal dominant osteosclerosis; autosomal dominant osteosclerosis, Worth type; autosomal dominant osteosclerosis, Worth type with torus palatinus; benign form of Worth hyperostosis corticalis generalisata with torus platinus; benign hyperostosis corticalis generalisata
Parent terms: is a autosomal dominant disease; is a osteopetrosis; is a hyperostosis; is a syndrome; is a osteosclerosis; is a Craniofacial Abnormalities
